# NAD+-protein-arginine ADP-ribosyltransferase activity

Organism: Xenopus tropicalis
Source: Gene Ontology annotations
Aspect: molecular function
Evidence codes: IEA electronic annotation

Catalysis of the reaction: L-arginyl-[protein] + NAD+ = H+ + (ADP-D-ribosyl)-L-arginyl-[protein] + nicotinamide.

Genes annotated directly: enables, IEA (9):
XB5799088, LOC100493422, LOC116408937, art5l.3, art1.3, LOC116408723, art1.2, art1, art5

Identifier: GO:0106274
Synonyms: NAD(+):L-arginine ADP-D-ribosyltransferase activity; NAD(P)(+)--arginine ADP-ribosyltransferase activity; NAD(P)+:L-arginine ADP-D-ribosyltransferase activity; peptidyl-arginine ADP-ribosylation activity; protein-arginine ADP-ribosyltransferase activity
Parent terms: is a NAD+-protein mono-ADP-ribosyltransferase activity
